hypural 3
Danio rerio, Alliance of Genome Resources curated wild-type expression

Hypural dorsal to hypural 2 that supports the upper lobe of the caudal fin.

Identifier: ZFA:0001562
Parent terms: is a hypural
Aspect: zebrafish anatomy

Genes expressed here (2):
- dlx5a (distal-less homeobox 5a): (Larval:Days 14-20, RNA in situ) PMID:24858471
- sox9a (SRY-box transcription factor 9a): (Larval:Days 7-13, RNA in situ) PMID:17948314; (Larval:Day 6, RNA in situ) PMID:17948314
